# diabetes insipidus

Organism: Homo sapiens
Source: DISEASES (Jensen lab), knowledge channel; confidence from 1 to 5

A kidney disease that is characterized by polydipsia and polyuria with a dilute urine having a specific gravity less than 1.010, hypernatremia, and dehydration.

Genes annotated directly (4):
- AQP2 (aquaporin 2): confidence 5, MedlinePlus | confidence 4, UniProtKB-KW
- AVP (arginine vasopressin): confidence 5, MedlinePlus | confidence 4, UniProtKB-KW
- AVPR2 (arginine vasopressin receptor 2): confidence 5, MedlinePlus | confidence 4, UniProtKB-KW
- WFS1 (wolframin ER transmembrane glycoprotein): confidence 4, UniProtKB-KW

Further genes annotated to more specific terms (1):
- CISD2 (CDGSH iron sulfur domain 2)

Identifier: DOID:9409
Parent terms: is a pituitary gland disease; is a kidney disease
Child terms with annotated genes: central diabetes insipidus (1); Wolfram syndrome (2); nephrogenic diabetes insipidus (2)
